Transcription factor: NCOA2 (nuclear receptor coactivator 2)
Species: Homo sapiens
Database: ChEA3, Enrichr query co-occurrence library
Content: the 300 genes that most often appear with the factor in gene lists submitted for enrichment analysis

Co-occurring genes (298):
NCOA3, CREBBP, EP300, PIK3R1, NCOA1, PDPK1, NCOR1, CHD6, ARID1B, IGF1R, NCOR2, KMT2C, NR3C1, HHAT, DST, TNRC6B, BMPR2, FOXO3, PXDN, UTRN, LCOR, MED13L, CHD9, ARID1A, NRIP1,
CTDSP2, CREB1, WNK1, JUN, TRAF3, GSK3B, AHNAK, ARID5B, TRIO, SMARCA2, NF1, TCF7L2, FRYL, NFIA, RREB1, ATXN1, TBL1XR1, MYCBP2, HIPK2, AFF1, NIPBL, LRIG1, NFIB, AFF4, BAZ2B,
MACF1, SMAD3, NFAT5, ZFHX3, PKN1, MBNL1, KAT6B, FOXO1, BBX, APC, FOXP1, HIF1A, ARHGEF12, CHD7, HIPK3, STAT3, PIGU, EGFR, JARID2, ASH1L, WDFY3, POLR1G, EGR1, UBR5, AKAP13,
HIVEP2, PRKCSH, FOS, RERE, LPP, ATRX, EFNA2, LNPEP, AURKB, ZBTB20, KIF1B, BIRC6, HDAC4, TRIP12, CDK6, JMJD1C, ERBIN, BPTF, KMT2A, PTK2, ATF7IP, ASAP1, SP1, SOS1, SPTBN1,
HOOK2, PTEN, KAT6A, IRS2, PRKCA, ITPR1, ANK3, SIN3A, FLNB, ZMIZ1, DDR2, NSD1, MYC, BCL2, CEP350, TET2, PBX1, TAOK1, FN1, TRRAP, NCOA6, CHD2, HOOK3, PRRC2C, HOOK1,
BHLHE40, IL6ST, RXRA, PTPRJ, HUWE1, ARID2, ZMYND8, FNDC3B, MED13, MAP3K1, RB1, NAV2, SRCAP, KAT2B, STAT1, GNPDA1, ZEB2, RAPGEF2, VPS13D, GTF2I, TCF12, KLF3, CTNNB1, FYN, PTP4A3,
RB1CC1, MRTFA, MAP3K5, SPAG9, PIKFYVE, PLEC, RUNX1, RSF1, TGFBR2, ROCK2, PRKCE, INSR, RORA, RICTOR, TRPS1, RABGAP1L, PCMTD1, ARFGEF1, NOTCH1, ITPR2, ATM, HNRNPU, SORL1, SYNE2, CLOCK,
DYRK1A, CUX1, IQGAP1, VPS13C, SP3, MRTFB, MAPK1, SYNE1, REV3L, POU2F1, CFLAR, TEAD1, FOXN3, EPRS1, HECTD1, HELZ, CLTC, MYH9, ABCA1, CCND1, CPEB4, APP, MAP4K4, IRS1, PPP3CA,
JAK1, ANKRD17, PPP1R12A, ELK4, TLE4, AKAP9, TPR, SVIL, SMG1, NEDD4L, GNAQ, MEF2A, TNS3, TNS1, SPEN, CLASP2, CELSR1, MGAM, EIF4G3, VPS13B, CAMK2D, DNPEP, SGK1, MEF2C, VEGFA,
NOTCH2, ZNF292, NR2C2, BCL6, AFDN, NAV1, KMT2E, OSBPL8, USP34, GSE1, ANKRD44, ZMYM2, CLASP1, HERC1, GNAS, PHF3, MDM2, MYO5A, KLF4, FAT1, DICER1, IGF2R, BAZ2A, HIVEP1, MAML3,
SETD2, MSI2, USP9X, PDE4DIP, PHIP, GDNF, TRIM24, CDKN1A, ATP8A1, DLEC1, DYNC1H1, JAK2, INO80D, TGFBR3, ARHGAP26, SMAD2, LYST, HSP90AA1, ZFP36L2, DMXL1, PLPPR3, PSD3, SASH1, ZFP36L1, ZNF148,
GLS2, ANKRD11, ESR1, KLF12, POLR2A, PRKDC, MAN2A1, TMEM131, HIPK1, MYO9A, CBLB, TXNIP, KLF6, AKT3, MAN1A2, PRDM2, RALGPS2, TOP1, CITED2, DOCK9, TOP2B, MGAT5, CBL
